Transcription factor: TRAFD1 (TRAF-type zinc finger domain containing 1)
Species: Homo sapiens
Database: ChEA3 tissue library, innate immunity
Content: genes co-expressed with the factor in samples of this tissue

Co-expressed genes (300):
NUB1, ANKRD33B, CASP7, TAP1, JADE2, EPSTI1, NAA25, HSH2D, RFTN1, STK4, TOMM34, BIRC3, LAMP3, SINHCAF, TXN, RUBCN, MYO1G, PARP9, CCR7, POGLUT1, SLCO5A1, ARAP2, DAPP1, STX17, SLC37A1,
CASZ1, XAF1, PRRG4, L3MBTL4, LAP3, STAT2, TAP2, OAS2, CFLAR, DTX3L, ETV3, FBXO6, ADAM19, EDEM1, FNBP1, ZBED10P, MX1, UBE2F, TBC1D4, NMI, USP18, PARP14, UBE2L6, RAB29, MAT2B,
PSME2, CD83, SNX11, JADE3, MST1R, IRF2, SAMD9L, OAS1, FSCN1, CD86, CYTIP, GRSF1, LY75, RAB8B, ACOT9, DHX58, TBC1D13, BCL2L11, OAS3, PPP1R16B, TDRD7, LRRC61, DEPP1, TMEM41A, CMTR1,
IRF9, XRN1, ZNFX1, BMAL2, CGAS, ANXA6, CCL22, CD80, ST8SIA4, RP11-75L1.2, MAP3K13, FYTTD1, IFI35, ZDHHC18, HLA-F, TRIM22, TANK, NIBAN1, TOR1B, PSMA2, XXBAC-BPG246D15.9, BCL2L13, CERS6, TMCC3, ANO9,
NR4A3, TRIM26, HAPLN3, NDE1, PSME1, TRADD, DENND1B, SAMSN1, ZDHHC13, TMEM268, HESX1, PSMB9, NET1, MMP25, TRIM69, LAD1, MICB, PARP10, CDK2, EHHADH, CD274, GPR157, ALG2, KCNN1, GTPBP1,
RNF213, CRLF2, SRGAP2, TRANK1, TMEM139, NT5C3A, IFIH1, CHRNB1, TFG, IL4I1, RAB30, ZNF620, SP100, CNOT10, MX2, SP110, BATF3, DYNLT1, CD38, RNF114, IDO1, CYTH1, EIF2AK2, EDARADD, BTN3A3,
MCOLN2, MTHFD2, CBLN3, NFKB1, PI4K2B, VRK2, AVEN, RBCK1, CLIC2, TMEM131, KIF2A, DDX60, CMPK2, ADAR, AMBRA1, ATP11C, PARP11, HERC5, HERC6, WDR86, STAT1, MAP3K14, IGFBP4, EHD4, DUSP5,
IFIT3, RNF31, HPRT1, MOV10, CUL1, GTF2E2, IRF1, IFIT5, GBP4, CCL17, RHOF, CGN, C19orf12, ZER1, TRIM5, SP140, ANO7L1, PARP12, TNFSF10, NUDCD1, EOLA2, OSER1, TTYH2, IL10RA, IFITM1,
SLC38A5, C3orf38, CD40, TMPRSS13, YPEL5, RTCB, NCCRP1, TNFSF13B, MAPK11, PABIR3, UBE2Z, PHF11, JAK2, TVP23A, XPNPEP1, SERPINB9, UBB, APOL1, ANTXR2, SIAH2, BCL2L14, KCTD14, PNPT1, RAB9A, B2M,
CASP10, SINHCAFP1, ISG20, ABTB2, SEC61B, C17orf67, SHFL, TRIM34, STAT3, DSG2, CNP, ID2, TRAF1, RNF115, SPRED2, SCN11A, GPC5, RP3-339A18.3, PLA1A, PPP1R14A, RP11-757O6.6, ANXA3, PDCD1LG2, GSDMD, PSMA4,
GCNT2, N4BP2L1, NUP62, KDM2B, OTUD4P1, APOL6, PDGFRL, TRIP4, RHEBL1, ZBTB38, C21orf91, RNF144B, IFI27, HLA-E, CEP135, CYLD, SYNPO, IFI44L, SAMD9, P2RY10, MUC1, TNFSF4, TAPBP, RP11-5P18.10, CBR3,
C3orf18, H6PD, BAZ1A, PML, SYNGR2, RP5-1028K7.3, SOCS2, BIRC2, SLFN12, SMCO2, SEMA7A, BCL2L1, NLRC5, NONOP2, ITPRIPL2, XPO6, TRIM21, LYPD3, PLSCR1, SPINT2, CSF2RA, ANXA7, PLAGL1, HMGN3, MASTL
